MYB (MYB proto-oncogene, transcription factor)
Homo sapiens, ChEA3, GTEx co-expression library

Content: the 300 genes whose expression follows the factor's most closely across GTEx samples

Co-expressed genes (300):
NOX1, COXFA4L3, NXPE4, CDX2, LGALS4, CDX1, FXYD3, SATB2-AS1, NXPE1, HOXB9, ETHE1, GPA33, RXFP4, CDH17, PPP1R14D, CASP6, LINC02441, SLC26A2, URAD, PRR15, PIGR, HEPACAM2, ATP2C2, ST6GALNAC1, GAL3ST2,
CDCA7, UGT2B17, B4GALNT2, BEST4, LRRC19, BEST2, ST14, ISX, SELENBP1, DQX1, CA7, NXPE2, ZG16, LGALS3, ATP10B, HSD11B2, TMEM54, CLDN3, IHH, AGR3, TSPAN8, CLDN7, ILDR1, TPSG1, ATOH1,
CEACAM7, UGT1A10, ANKDD1B, PYY, ANKRD30A, LINC00993, EPCAM, PHGR1, LGALS9, HTR3E, TSPAN1, HDAC1, SPIB, ADTRP, HHLA2, SLC26A3, KRT20, SLC35A3, DSG2, ELF3, BCL2L15, TNFRSF11A, MUC12, TRPM4, SATB2,
TJP3, FOXH1, SLC44A4, GUCY2C, TRABD2A, TMEM45B, SACK1E, SQOR, LINC02023, MTMR11, ANO9, NLRP13, LRRC31, MS4A12, MBOAT1, CLDN4, CLN3, OTOP2, CD2AP, LINC01637, NANS, GPR35, SLC67A1-AS, MARVELD3, FABP1,
VDR, GPR15LG, GPR160, ATP2C2-AS1, NHERF4, CA1, CDKN2B-AS1, CLCA1, BPNT1, EPS8L3, LINC02313, LEFTY1, CALML4, CES3, KRT8, ABRACL, KRT19, CEACAM5, DCTPP1, SCNN1B, RETNLB, ANKRD40CL, CEACAM1, CLRN3, PLS1,
ARHGAP40, CHP2, STAP2, F2RL1, CASP7, ERN2, PIGZ, CHST5, BIK, CNNM4, PLA2G10, MISP, MUC13, FRYL, ZNF92, LLGL2, BRI3BP, TDP2, CACNA1F, TRPM6, PAX4, LRRK1, CDT1, MUC4, LINC01752,
SIPA1L3, MCOLN2, SCAMP2, TTC39A-AS1, SULT1B1, ENTPD8, CENPM, VIL1, PLEKHG6, BAK1, RAD18, LY75, CANT1, CAPN5, GCNT3, NLRP8, PLAC8, CDC42EP5, SPAG1, CGN, TERT, GGT6, CDC42SE2, MUC2, PRELID3B,
DNM2, STIL, TRIM14, SMIM31, CLDN8, PROSER1, PTBP3, TMEM238, MYO7B, SLC37A1, SLC9A2, AOC1, PI15, R3HDML, SIRT6, KCTD5, SMIM22, RMI2, TRPS1, GSKIP, GSS, EPHB2, NAT1, CCDC88C, STX19,
LINC01843, PANK3, UGT2A3, ABHD17C, BAIAP2L2, TEC, TUBAL3, RNF43, ZNF217, ATP8B1, PSMB8, SINHCAF, BORA, TNFRSF17, LINC01687, TONSL, LMNB1, CASP2, PEX26, INAVA, HCP5, TRAF4, RRM2, ANKS4B, B3GALT5,
CDC42, ENTPD5, PRR5L, TINAG, SF3B4, SLC25A5, CORO2A, LRBA, JCHAIN, VAV3, TRIM31, SH3BP1, C1orf210, NADSYN1, LINC01842, B3GNT6, USH1C, MKI67, STYK1, TMEM87B, TMPO, NAAA, SLAMF7, EFNA2, SLC35F2,
TTF2, PRELID2, FAM3D, AHCYL2, WNK4, RNPEP, HPDL, AURKB, CBLC, OAS1, LIPH, KRT12, PLEKHF2, SLC67A1, AFTPH, HMGB2, MACC1, KIFC1, ZNF296, TP53, ATAD5, ORC1, HNRNPAB, ABHD3, POLQ,
GCSAM, RAVER1, KLK15, IRX5, VILL, P2RY10, UBE2C, ACSL5, GPR15, CDH1, GINS2, DEPDC1B, MOB1A, MIR3131, KRTCAP3, BFSP2, PARP4, CST9, BFSP2-AS1, SYNGR2, EPHA10, DGKQ, NRARP, CASP3, CD48
